p38 MAPK Signaling Pathway
Homo sapiens, miEAA, miRPathDB WikiPathways mature

microRNAs (56):
- hsa-miR-34b-5p
- hsa-miR-892b
- hsa-miR-376c-3p
- hsa-miR-19a-3p
- hsa-miR-29b-3p
- hsa-miR-135b-5p
- hsa-miR-141-3p
- hsa-miR-21-5p
- hsa-miR-140-5p
- hsa-miR-4259
- hsa-miR-33b-5p
- hsa-miR-200a-3p
- hsa-miR-27a-3p
- hsa-miR-130a-3p
- hsa-miR-4789-3p
- hsa-miR-4480
- hsa-miR-4693-5p
- hsa-miR-3914
- hsa-miR-5001-5p
- hsa-miR-494-3p
- hsa-miR-4774-3p
- hsa-miR-1183
- hsa-miR-323a-3p
- hsa-miR-1226-5p
- hsa-miR-762
- hsa-miR-615-5p
- hsa-miR-449c-5p
- hsa-miR-1178-5p
- hsa-miR-125a-5p
- hsa-miR-365a-3p
- hsa-miR-433-3p
- hsa-miR-142-5p
- hsa-miR-5572
- hsa-miR-6081
- hsa-miR-451a
- hsa-miR-4492
- hsa-miR-16-2-3p
- hsa-miR-145-5p
- hsa-miR-4498
- hsa-miR-199a-5p
- hsa-miR-34b-3p
- hsa-miR-6834-5p
- hsa-miR-1185-1-3p
- hsa-miR-148a-3p
- hsa-miR-483-3p
- hsa-miR-205-5p
- hsa-miR-15a-3p
- hsa-let-7g-5p
- hsa-miR-135a-3p
- hsa-miR-378a-3p
- hsa-miR-1185-2-3p
- hsa-miR-34a-5p
- hsa-miR-224-5p
- hsa-miR-3690
- hsa-miR-4632-3p
- hsa-let-7f-2-3p
